Organism: Saccharomyces cerevisiae S288C
Source: Saccharomyces Genome Database phenotype annotations

Genes whose perturbation gives this phenotype (1):
- DTR1 (Dtr1p): null, classical genetics PMID:12455697

Phenotype: chemical compound accumulation: increased (dityrosine)
Parent terms: is a chemical compound accumulation: increased
